Organism: Rattus norvegicus
Source: Alliance of Genome Resources disease annotations
Evidence codes: IEA electronic annotation; IEP expression pattern

Associated genes (6):
- Il1a (interleukin 1 alpha): marker, IEP PMID:18042282
- Edn1 (endothelin 1): marker, IEP PMID:19262391
- Ace (angiotensin I converting enzyme): implicated via orthology, IEA based on ACE (Hsa)
- Tnf (tumor necrosis factor): marker, IEP PMID:18042282
- Cxcl1 (C-X-C motif chemokine ligand 1): marker, IEP PMID:19515386
- Cxcl2 (C-X-C motif chemokine ligand 2): marker, IEP PMID:19515386

Disease: aspiration pneumonia
A bacterial pneumonia which is an acute pulmonary inflammatory response that develops after the inhalation of colonized oropharyngeal material containing bacteria. It is seen in individuals with dysphagia and gastric dysmotility. The disease has symptom tachypnea and has symptom cough.
Identifier: DOID:0050152
Synonyms: acid aspiration syndrome; aspiration pneumonias; gastric acid aspiration syndrome
Parent terms: is a bacterial pneumonia
